# exex (extra-extra)

Organism: Drosophila melanogaster
Source: TFLink, small- and large-scale evidence

Targets (11):
- BcDNA.GH02712
- CG15255 (uncharacterized protein)
- CG30492
- CG30492-RE
- CG34451 (uncharacterized protein)
- CG3734 (uncharacterized protein)
- CG8785 (uncharacterized protein)
- dati (datilografo)
- Glut1 (Glucose transporter 1)
- HHEX (Hematopoietically expressed homeobox)
- M7BP (Myosin-7a binding protein)
